Organism: Homo sapiens
Source: Enrichr library Rummagene signatures
Set type: gene sets mined from supplementary tables of open-access papers
Resource: https://rummagene.com/

Labelled down (115):
- ADAP1 (ArfGAP with dual PH domains 1)
- ADORA3 (adenosine A3 receptor)
- AIF1L (allograft inflammatory factor 1 like)
- ALDOC (aldolase, fructose-bisphosphate C)
- APOD (apolipoprotein D)
- ARNT2 (aryl hydrocarbon receptor nuclear translocator 2)
- ATP1B2 (ATPase Na+/K+ transporting subunit beta 2)
- BAALC (BAALC binder of MAP3K1 and KLF4)
- BCAS1 (brain enriched myelin associated protein 1)
- BEX1 (brain expressed X-linked 1)
- BEX2 (brain expressed X-linked 2)
- CA2 (carbonic anhydrase 2)
- CD74 (CD74 molecule)
- CEP19 (centrosomal protein 19)
- CKB (creatine kinase B)
- CLDND1 (claudin domain containing 1)
- CLU (clusterin)
- CNDP1 (carnosine dipeptidase 1)
- CNP (2',3'-cyclic nucleotide 3' phosphodiesterase)
- CNTN2 (contactin 2)
- COBL (cordon-bleu WH2 repeat protein)
- CRYAB (crystallin alpha B)
- CTNND2 (catenin delta 2)
- CYP2J2 (cytochrome P450 family 2 subfamily J member 2)
- DNER (delta/notch like EGF repeat containing)
- EEF1A2 (eukaryotic translation elongation factor 1 alpha 2)
- EFHD1 (EF-hand domain family member D1)
- ENPP2 (ectonucleotide pyrophosphatase/phosphodiesterase 2)
- FABP7 (fatty acid binding protein 7)
- FAIM2 (Fas apoptotic inhibitory molecule 2)
- FBXL16 (F-box and leucine rich repeat protein 16)
- FOS (Fos proto-oncogene, AP-1 transcription factor subunit)
- FTH1 (ferritin heavy chain 1)
- FXYD6 (FXYD domain containing ion transport regulator 6)
- FXYD6P3 (FXYD domain containing ion transport regulator 6 pseudogene 3)
- GATM (glycine amidinotransferase)
- GFAP (glial fibrillary acidic protein)
- GNAO1 (G protein subunit alpha o1)
- GNG7 (G protein subunit gamma 7)
- GPM6B (glycoprotein M6B)
- GPR37 (G protein-coupled receptor 37)
- GPR37L1 (G protein-coupled receptor 37 like 1)
- GRM3 (glutamate metabotropic receptor 3)
- HLA-DRA (major histocompatibility complex, class II, DR alpha)
- ID2 (inhibitor of DNA binding 2)
- ITM2A (integral membrane protein 2A)
- KCNMB4 (potassium calcium-activated channel subfamily M regulatory beta subunit 4)
- KIF1A (kinesin family member 1A)
- KIF5C (kinesin family member 5C)
- KLK6 (kallikrein related peptidase 6)
- LHPP (phospholysine phosphohistidine inorganic pyrophosphate phosphatase)
- LHX2 (LIM homeobox 2)
- MAG (myelin associated glycoprotein)
- MAL (mal, T cell differentiation protein (MAL blood group))
- MAP6D1 (MAP6 domain containing 1)
- MAP7 (microtubule associated protein 7)
- MARCKSL1 (MARCKS like 1)
- MBP (myelin basic protein)
- MOBP (myelin associated oligodendrocyte basic protein)
- MOG (myelin oligodendrocyte glycoprotein)
- MT1X (metallothionein 1X)
- MT2A (metallothionein 2A)
- MT3 (metallothionein 3)
- NDRG2 (NDRG family member 2)
- NINJ2 (ninjurin 2)
- NKX6-2 (NK6 homeobox 2)
- NRCAM (neuronal cell adhesion molecule)
- OLIG1 (oligodendrocyte transcription factor 1)
- OLIG2 (oligodendrocyte transcription factor 2)
- OMG (oligodendrocyte myelin glycoprotein)
- PAQR8 (progestin and adipoQ receptor family member 8)
- PCDH17 (protocadherin 17)
- PCSK1N (proprotein convertase subtilisin/kexin type 1 inhibitor)
- PLEKHB1 (pleckstrin homology domain containing B1)
- PLEKHH1 (pleckstrin homology, MyTH4 and FERM domain containing H1)
- PLLP (plasmolipin)
- PLP1 (proteolipid protein 1)
- PMP2 (peripheral myelin protein 2)
- PPP1R16B (protein phosphatase 1 regulatory subunit 16B)
- PRUNE2 (prune homolog 2 with BCH domain)
- PTGDS (prostaglandin D2 synthase)
- PTN (pleiotrophin)
- PTPRD (protein tyrosine phosphatase receptor type D)
- PTPRZ1 (protein tyrosine phosphatase receptor type Z1)
- QDPR (quinoid dihydropteridine reductase)
- RASSF2 (Ras association domain family member 2)
- RNASE1 (ribonuclease A family member 1, pancreatic)
- RPL7A (ribosomal protein L7a)
- SCG2 (secretogranin II)
- SCRG1 (stimulator of chondrogenesis 1)
- SELENOP (selenoprotein P)
- SEMA4D (semaphorin 4D)
- SEMA6A (semaphorin 6A)
- SH3GL3 (SH3 domain containing GRB2 like 3, endophilin A3)
- SHTN1 (shootin 1)
- SLC1A3 (solute carrier family 1 member 3)
- SLC25A18 (solute carrier family 25 member 18)
- SNAP91 (synaptosome associated protein 91)
- SNCA (synuclein alpha)
- SOX10 (SRY-box transcription factor 10)
- SOX8 (SRY-box transcription factor 8)
- SPARCL1 (SPARC like 1)
- SPOCK1 (SPARC (osteonectin), cwcv and kazal like domains proteoglycan 1)
- SPP1 (secreted phosphoprotein 1)
- STMN4 (stathmin 4)
- STOX2 (storkhead box 2)
- TAGLN3 (transgelin 3)
- TF (transferrin)
- TGM2 (transglutaminase 2)
- TMEFF2 (transmembrane protein with EGF like and two follistatin like domains 2)
- TSPAN7 (tetraspanin 7)
- TTYH1 (tweety family member 1)
- TUBB2B (tubulin beta 2B class IIb)
- VGF (VGF nerve growth factor inducible)
- WSB1 (WD repeat and SOCS box containing 1)

Set: PMC5596556-cddis2017368x4.xls-117 Down In ADH-SYMBOL
Study: PMC5596556
